Organism: Homo sapiens
Source: Harmonizome dataset DISEASES Text-mining Gene-Disease Association Evidence Scores
Set type: disease
Association: gene-disease associations from automated text-mining of biomedical literature
Measurement: association by text-mining

Genes (7):
- GAMT (guanidinoacetate N-methyltransferase)
- SLC6A8 (solute carrier family 6 member 8)
- GATM (glycine amidinotransferase)
- DDX21 (DExD-box helicase 21)
- HTN3 (histatin 3)
- TAP1 (transporter 1, ATP binding cassette subfamily B member)
- OAT (ornithine aminotransferase)

Gene set: agat deficiency
An amino acid metabolic disorder that has_material_basis_in a mutation in the GATM gene resulting in deficiency of arginine:glycine amidinotransferase which then limits creatine synthesis. (Human Disease Ontology, DOID_0050712)
